macrophage chemotaxis
Mus musculus, Gene Ontology annotations

The movement of a macrophage in response to an external stimulus.

Identifier: GO:0048246
Parent terms: is a leukocyte chemotaxis; is a macrophage migration
Aspect: biological process
Evidence codes: IBA biological aspect of ancestor; IDA direct assay; IEA electronic annotation; IGI genetic interaction; IMP mutant phenotype; ISO sequence orthology; ISS sequence or structural similarity

Genes annotated directly (18):
- Mmp9 (matrix metallopeptidase 9): involved in, ISO
- Ednrb (endothelin receptor type B): involved in, IEA; ISO
- Lgals3 (lectin, galactose binding, soluble 3): involved in, IBA; ISO
- Ccl3 (C-C motif chemokine ligand 3): involved in, IGI with Zfp36 PMID:21784977
- Mmp2 (matrix metallopeptidase 2): involved in, ISO; IEA
- Ninj1 (ninjurin 1): involved in, IDA PMID:24917672
- Coro1c (coronin, actin binding protein 1C): involved in, IMP PMID:35743062
- Cx3cl1 (C-X3-C motif chemokine ligand 1): acts upstream of or within, IMP PMID:16272359
- Cxcl17 (C-X-C motif chemokine ligand 17): involved in, IMP (occurs in lung; occurs in respiratory system mucosa; results in movement of macrophage) PMID:25411203; IBA
- Tafa4 (TAFA chemokine like family member 4): involved in, IDA PMID:25109685; IBA
- Cklf (chemokine-like factor): involved in, IEA; ISO
- Myo9b (myosin IXb): acts upstream of or within, IMP PMID:20566876
- Edn2 (endothelin 2): involved in, IEA; ISO
- Ccl2 (C-C motif chemokine ligand 2): involved in, ISS; ISO; IEA
- Rpl13a (ribosomal protein L13A): acts upstream of or within, IMP PMID:23460747
- Cx3cr1 (C-X3-C motif chemokine receptor 1): acts upstream of or within, IMP PMID:18322241
- Nup85 (nucleoporin 85): acts upstream of or within, IDA PMID:15995708
- Gpr35 (G protein-coupled receptor 35): involved in, ISO
